# biochemical measures

Organism: Homo sapiens
Source: Harmonizome dataset GAD Gene-Disease Associations
Set type: disease
Association: gene-disease associations curated from genetic association studies
Measurement: genetic association by data aggregation from genome-wide association and other genetic association studies

disease cluster belonging to disease group other (Genetic Association Database)

Genes (13):
ADGRL3, CETP, GRIK2, KSR2, NLGN4X, NR3C2, PCSK2, PKNOX1, RAP1GDS1, RTL4, SLC14A2, SLC2A9, USP46
